Organism: Bos taurus
Source: Gene Ontology annotations
Aspect: biological process
Evidence codes: IEA electronic annotation

Genes annotated directly (1):
- GREM1 (gremlin 1, DAN family BMP antagonist): involved in, IEA

GO term: negative regulation of bone trabecula formation
Any process that stops, prevents or reduces the frequency, rate or extent of bone trabecula formation.
Identifier: GO:1900155
Synonyms: down regulation of bone trabecula formation; down regulation of bone trabeculation; down regulation of skeletal trabecula formation; down regulation of skeletal trabeculation; down-regulation of bone trabecula formation; down-regulation of bone trabeculation
Parent terms: is a negative regulation of developmental process; is a regulation of bone trabecula formation
Regulates: negatively regulates bone trabecula formation
